Compound: olanzapine
Species: Homo sapiens
Database: DSigDB
Evidence: text mining of abstracts

Genes named with it (38):
- FGA (fibrinogen alpha chain): PMID 21508932, 22086749, 22587453, 23473811, 23157636, 22749157
- CYP2C8 (cytochrome P450 family 2 subfamily C member 8): PMID 18801835, 21395655, 23641727, 21192135, 21192135, 22554278
- HBB (hemoglobin subunit beta): PMID 22652493, 21515328, 21346617, 21823168, 24505373
- IGLL2P (immunoglobulin lambda like polypeptide 2, pseudogene): PMID 21164352, 22771132, 22257975, 22000938, 20702068, 22166172
- CCK (cholecystokinin): PMID 20732371, 21056063, 21811193, 21556042, 21982116, 19779025
- TNF (tumor necrosis factor): PMID 20134408, 20570665, 21967963, 22544005, 24100786, 23565644
- BORA (BORA aurora kinase A activator): PMID 22157143, 24257809, 21677652, 24949569, 21986871, 23954676
- HTR4 (5-hydroxytryptamine receptor 4): PMID 24613032, 21912188, 23473811, 20158933, 21185157, 24135200
- BDNF-AS (BDNF antisense RNA): PMID 20568658, 20218789, 20218789, 20218790, 20451611, 20451611
- HTR3A (5-hydroxytryptamine receptor 3A): PMID 22488022, 21143969, 25032030, 22476193, 23404093, 24317442
- GYPE (glycophorin E (MNS blood group)): PMID 20143052, 22713701, 23930678, 21750471, 23559402, 23147717
- HTT (huntingtin): PMID 20031235, 23046827, 22587755, 22587755, 24930580
- NNT (nicotinamide nucleotide transhydrogenase): PMID 21324135, 21678345, 20238348, 21249678, 20091599, 23055416
- BID (BH3 interacting domain death agonist): PMID 20096936, 20205074, 22024310, 24529610, 23694720
- TACR2 (tachykinin receptor 2): PMID 20117094, 19896213, 19896213, 20375926, 20375926, 20416333
- AGRP (agouti related neuropeptide): PMID 19788900, 23131879, 21811193, 20682682, 23953928, 21695181
- CDT1 (chromatin licensing and DNA replication factor 1): PMID 21192135, 20143052, 22525746, 22525746, 23399671, 23399671
- CNR1 (cannabinoid receptor 1): PMID 21819999, 20107430, 20107430, 21695734, 23422373, 22438946
- INS (insulin): PMID 23803867, 21808751, 21573263, 20173353, 20394794, 22926006
- ACHE (acetylcholinesterase (Yt blood group)): PMID 20464383, 23392410, 25007531, 23870856, 21726471
- TNFRSF13C (TNF receptor superfamily member 13C): PMID 22244023, 22494448, 23842008, 23771405, 24278396, 22397999
- DDR2 (discoidin domain receptor tyrosine kinase 2): PMID 21344468, 24548587, 20155998, 23642462, 23294052, 22121999
- GCG (glucagon): PMID 21671852, 21671852, 24624910, 24624910, 23830851, 21556042
- POMC (proopiomelanocortin): PMID 22840286, 23069580, 24992721, 23953928, 22438946, 21695181
- PRL (prolactin): PMID 22544004, 21479550, 19164496, 22447799, 24052061, 20420487
- DHX8 (DEAH-box helicase 8): PMID 20021991, 20021991, 24992721, 24636512, 25084453
- CYGB (cytoglobin): PMID 21192135, 20233914, 22910806, 20540690, 22054119, 23492908
- HTR2C (5-hydroxytryptamine receptor 2C): PMID 19636338, 21185157, 23678597, 22386772, 20195292, 23327507
- HSD11B1 (hydroxysteroid 11-beta dehydrogenase 1): PMID 20029794, 22722501, 22815019, 21857944, 21384731, 24725652
- SERPINF2 (serpin family F member 2): PMID 21075576, 20375926, 24284258, 23503445, 21956459, 23206211
- IL6 (interleukin 6): PMID 24968069, 23744413, 23069580, 21346617, 24100786
- ADRA1A (adrenoceptor alpha 1A): PMID 24249923, 21449170, 23678597, 21894153, 23983947, 23983947
- LEP (leptin): PMID 21732272, 21808751, 22379237, 22723540, 22840286, 24190543
- DRD3 (dopamine receptor D3): PMID 21869700, 23859574, 22386772, 22386772, 22054119, 22507762
- AHR (aryl hydrocarbon receptor): PMID 20152549, 21969639, 23930678, 23492908, 23492908
- PLXNA3 (plexin A3): PMID 21259359, 22579071, 24003857, 24003306, 24499969, 24049452
- HTR2A (5-hydroxytryptamine receptor 2A): PMID 23842608, 21912188, 21173788, 23755711, 24135200, 20521326
- PNPLA3 (patatin like domain 3, 1-acylglycerol-3-phosphate O-acyltransferase): PMID 21732272, 21492975, 21256176, 24953421, 24249923, 21511441
